Compound: PMID18986805C9b
Species: Homo sapiens
Database: Probes & Drugs

Targets (5):
- CDK1 (cyclin dependent kinase 1): inhibitor; biochemical pActivity 7.22
- CDK2 (cyclin dependent kinase 2): inhibitor; biochemical pActivity 9.0
- CDK4 (cyclin dependent kinase 4): inhibitor; biochemical pActivity 7.3
- CDKL1 (cyclin dependent kinase like 1): inhibitor; biochemical pActivity 7.22
- KCNH2 (potassium voltage-gated channel subfamily H member 2): biochemical pActivity 4.8
